Organism: Homo sapiens
Source: HGNC gene groups

Members (1):
- COTL1

Gene group: Coactosin like F-actin binding protein family (COTL)
Human COTL1 shares significant homology with coactosin, an F-actin binding protein from Dictyostelium discoideum. Coactosin consists of single actin-depolymerising factor homology (ADF-H) domain. In a phylogenetic analysis, COTL1 forms separate branch from other ADF-H domain family members so is the sole member of this group. References: PMID:15459340, PMID:21850706.
Identifier: HGNC group 3716
Parent terms: subgroup of Actin-depolymerising factor homology domain containing
